Organism: Caenorhabditis elegans
Source: Gene Ontology annotations
Aspect: biological process
Evidence codes: HEP high-throughput expression pattern; IBA biological aspect of ancestor; IDA direct assay; IEA electronic annotation; IEP expression pattern; IGI genetic interaction; IMP mutant phenotype

Genes annotated directly (154):
- abf-2: involved in, IEP PMID:17975555
- abf-3: involved in, IEP (part of innate immune response) PMID:30250464; IMP (part of innate immune response) PMID:30250464
- abl-1: involved in, IGI with lys-7 PMID:21399680
- acdh-1: involved in, IMP PMID:16968778
- aqp-1: involved in, IGI with daf-2 PMID:19454349; IGI with daf-16 PMID:19454349; IGI with pmk-1 PMID:19454349; IMP PMID:19454349
- atf-7: involved in, IMP PMID:20369020; IMP PMID:23505381; IMP PMID:26016853; IMP PMID:30789901
- atfs-1: involved in, IGI with spg-7 PMID:25274306; IMP PMID:25274306
- atp-2: involved in, IMP PMID:25274306
- B0024.4: involved in, IMP PMID:22675448
- bpnt-1: involved in, IMP PMID:27397889
- C23G10.1: involved in, IMP PMID:22675448
- C49C3.9: involved in, IMP PMID:16968778
- C55A6.7: involved in, IMP PMID:16968778
- cebp-1: involved in, IMP (occurs in intestine) PMID:27927200; IMP PMID:28662060
- cebp-2: involved in, IMP PMID:26876169; IMP PMID:28662060; IMP (occurs in intestine) PMID:34804026
- ced-3: involved in, IMP PMID:11226309
- ced-4: involved in, IMP PMID:11226309
- ced-9: involved in, IMP PMID:11226309
- clec-174: involved in, IMP PMID:22675448
- cnc-2: involved in, IEP PMID:12176330
- col-179: involved in, IMP PMID:16968778
- col-54: involved in, IMP PMID:22675448
- crh-2: involved in, IMP PMID:32963007
- daf-1: involved in, IMP PMID:25303524
- daf-16: involved in, IGI with hsf-1 PMID:16916933; IMP PMID:19454349
- daf-19: involved in, IMP PMID:23505381
- daf-2: involved in, IGI with hsf-1 PMID:16916933
- daf-3: involved in, IGI with daf-3, daf-7, daf-3 PMID:25303524
- daf-7: involved in, IEP PMID:25303524; IGI with goa-1 PMID:25303524; IGI with daf-3, daf-3, daf-3 PMID:25303524; IMP PMID:25303524
- daf-8: involved in, IMP PMID:25303524
- dbl-1: involved in, IMP PMID:17975555
- dct-17: involved in, IMP PMID:19023415
- dct-5: involved in, IMP PMID:22675448; IBA
- decr-1.1: involved in, IMP PMID:16968778
- dkf-2: involved in, IMP PMID:19371715; IMP PMID:27662904
- dod-22 (CUB-like domain-containing protein): involved in, IMP PMID:20644623
- dod-24: involved in, IMP PMID:20133945
- eef-2: involved in, IMP PMID:25274306
- egl-1: involved in, IMP PMID:11226309
- elt-2: involved in, HEP PMID:16968778; IMP (happens during WBls:0000041; occurs in intestine) PMID:16968778; IMP PMID:26016853
- elt-7: involved in, HEP PMID:16968778
- endu-2: involved in, IMP PMID:16968778
- F17E9.3: involved in, IMP PMID:27672387; IBA
- F20G2.5: involved in, IMP PMID:16968778
- F26F12.5: involved in, IMP PMID:27672387
- F32G8.3 (uncharacterized protein): involved in, IMP PMID:27672387
- F41C3.8: involved in, IMP PMID:16968778
- F45E4.5: involved in, IMP PMID:27672387
- F59A7.2: involved in, IMP PMID:27672387
- fic-1: involved in, IMP PMID:27138431
- fmo-2: involved in, IMP PMID:22675448
- fshr-1: involved in, IMP PMID:19196974
- gcy-35 (Guanylate cyclase domain-containing protein;Soluble guanylate cyclase gcy-35): involved in, IGI with daf-7 PMID:25303524
- goa-1: involved in, IGI with daf-7 PMID:25303524
- gpa-2: involved in, IGI with gap-3 PMID:25303524
- gpa-3: involved in, IGI with gap-2 PMID:25303524
- grd-3: involved in, IEP PMID:12176330
- gst-1: involved in, IMP PMID:16968778
- his-1: involved in, IMP PMID:16968778
- his-10 (Histone H4): involved in, IMP PMID:16968778
- his-12: involved in, IMP PMID:16968778
- his-14: involved in, IMP PMID:16968778
- his-16: involved in, IMP PMID:16968778
- his-18: involved in, IMP PMID:16968778
- his-19: involved in, IMP PMID:16968778
- his-21: involved in, IMP PMID:16968778
- his-26 (Histone H4): involved in, IMP PMID:16968778
- his-28: involved in, IMP PMID:16968778
- his-3: involved in, IMP PMID:16968778
- his-30: involved in, IMP PMID:16968778
- his-31: involved in, IMP PMID:16968778
- his-33: involved in, IMP PMID:16968778
- his-37: involved in, IMP PMID:16968778
- his-38: involved in, IMP PMID:16968778
- his-43: involved in, IMP PMID:16968778
- his-46 (Histone H4): involved in, IMP PMID:16968778
- his-47: involved in, IMP PMID:16968778
- his-5: involved in, IMP PMID:16968778
- his-50: involved in, IMP PMID:16968778
- his-51: involved in, IMP PMID:16968778
- his-53: involved in, IMP PMID:16968778
- his-56: involved in, IMP PMID:16968778
- his-57: involved in, IMP PMID:16968778
- his-60: involved in, IMP PMID:16968778
- his-61: involved in, IMP PMID:16968778
- his-64: involved in, IMP PMID:16968778
- his-65: involved in, IMP PMID:16968778
- his-67: involved in, IMP PMID:16968778
- his-68: involved in, IMP PMID:16968778
- his-7: involved in, IMP PMID:16968778
- hlh-30: involved in, IMP PMID:24882217
- hrg-3: involved in, IMP PMID:27672387
- hsf-1: involved in, IMP PMID:16916933; IMP (happens during response to heat) PMID:16916933; IMP PMID:19454349; IMP PMID:29042483
- hsp-16.1: involved in, IGI with hsf-1 PMID:16916933
- hsp-16.11: involved in, IGI with hsf-1 PMID:16916933
- hsp-16.41: involved in, IEP PMID:17975555
- hsp-90: involved in, IGI with hsf-1 PMID:16916933
- ikb-1: involved in, IMP PMID:17975555
- irg-1: involved in, IEP PMID:20133860
- irg-2: involved in, IEP PMID:20133860
- irg-4: involved in, IMP PMID:16968778; IMP PMID:19023415
- irg-5: involved in, IEP PMID:20133945
- kgb-1: involved in, IGI with spg-7 PMID:25274306; IMP PMID:25274306
- lipl-5 (Lipase lipl-5): involved in, IEP PMID:12176330
- lys-1 (Lysozyme-like protein 1): involved in, IEP PMID:12176330
- lys-2: involved in, IMP PMID:19023415
- lys-7: involved in, IMP PMID:18927620; IMP PMID:19023415; IGI with abl-1 PMID:21399680
- maoc-1: involved in, IMP PMID:16968778
- mbug-1: involved in, IEP PMID:12176330
- mev-1 (Succinate dehydrogenase cytochrome b560 subunit, mitochondrial): involved in, IMP PMID:9989496
- mlk-1: involved in, IGI with spg-7 PMID:25274306; IMP PMID:25274306
- nhr-112: involved in, IMP PMID:16968778
- nhr-14: involved in, IMP PMID:31532389
- nhr-23: involved in, IMP PMID:22675448
- nipi-3: involved in, IMP (occurs in intestine) PMID:27927200
- nlp-27: involved in, IMP PMID:27672387
- nlp-31: involved in, IMP PMID:27672387
- nlp-62: involved in, IMP PMID:27672387
- nsy-1: involved in, IMP PMID:12142542; IMP PMID:17888400
- pax-1: involved in, IMP PMID:22675448
- pgp-1: involved in, IGI with pgp-3 PMID:9989496
- pgp-3: involved in, IGI with pgp-1 PMID:9989496
- pgp-5: involved in, IEP PMID:17888400; IMP PMID:17888400
- pmk-1: involved in, IMP PMID:12142542; IMP PMID:17888400; IMP PMID:17975555; IMP PMID:19454349; 5 more
- pqm-1: involved in, IMP PMID:16968778; IMP PMID:32963007
- prx-11: involved in, IMP PMID:16968778
- rad-8: involved in, IMP PMID:9989496
- sca-1: involved in, IMP PMID:25274306
- sek-1: involved in, IMP PMID:12142542; IMP PMID:17888400; IMP PMID:19454349; IGI with spg-7 PMID:25274306; 1 more
- skn-1 (BZIP domain-containing protein;Protein skinhead-1): involved in, IMP PMID:26016853
- skr-3 (Skp1-related protein): involved in, IMP PMID:16968778
- smf-3: involved in, IMP PMID:31532389
- spg-7: involved in, IGI with mlk-1 PMID:25274306; IGI with sek-1 PMID:25274306; IGI with kgb-1 PMID:25274306; IGI with pmk-1 PMID:25274306; 3 more
- spp-1: involved in, IMP PMID:18927620; IMP PMID:19023415; IGI with daf-2 PMID:19454349; IGI with daf-16 PMID:19454349; 1 more
- spp-3: involved in, IDA PMID:22677064
- spp-5: involved in, IDA PMID:19818806
- ssp-37: involved in, IMP PMID:27672387
- swt-7: involved in, IMP PMID:16968778
- T19D12.4: involved in, IMP PMID:16968778
- T25B9.9 (6-phosphogluconate dehydrogenase, decarboxylating): involved in, IMP PMID:25274306
- thn-1: involved in, IMP PMID:16968778
- thn-2: involved in, IMP PMID:18927620
- tir-1: involved in, IMP PMID:17888400; IMP PMID:23505381
- tol-1 (TIR domain-containing protein): involved in, IMP PMID:17975555
- trf-1: involved in, IMP PMID:17975555
- ttr-21: involved in, IMP PMID:22675448; IMP PMID:27672387
- vab-9: involved in, IMP PMID:16968778
- wwp-1: involved in, IMP PMID:20209166
- xbp-1: involved in, IMP PMID:20182512; IMP PMID:22125500
- Y43C5A.3: involved in, IMP PMID:27672387
- zip-11: involved in, IMP (occurs in intestine) PMID:34804026; IEA
- zip-2: involved in, IMP PMID:20133860; IGI with spg-7 PMID:25274306; IMP PMID:25274306; IMP PMID:28662060; 1 more
- zip-4: involved in, IMP PMID:28662060
- zmp-2: involved in, IMP PMID:20600277

Genes annotated directly: involved in, IBA (16):
- E02H9.9 (TransThyretin-Related family domain)
- R11E3.19 (TransThyretin-Related family domain)
- Y37H2A.13 (TransThyretin-Related family domain)
- Y18H1A.8 (Apyrase;TransThyretin-Related family domain)
- F40G9.15 (TransThyretin-Related family domain)
- K04F1.8 (DUF3885 domain-containing protein;TransThyretin-Related family domain)
- D2096.5 (TransThyretin-Related family domain)
- Y59H11AR.3 (ZP domain-containing protein)
- F17E9.4 (TransThyretin-Related family domain)
- T26A8.3 (Transthyretin-like family protein)
- K04F1.9 (Colanic acid biosynthesis protein;TransThyretin-Related family domain)
- F17E9.2 (TransThyretin-Related family domain)
- E02H9.1 (TransThyretin-Related family domain)
- D2096.13 (TransThyretin-Related family domain)
- D2096.10 (C6 domain-containing protein)
- F17E9.16 (TransThyretin-Related family domain)

GO term: defense response to Gram-negative bacterium
Reactions triggered in response to the presence of a Gram-negative bacterium that act to protect the cell or organism.
Identifier: GO:0050829
Synonyms: defence response to Gram-negative bacteria; defence response to Gram-negative bacterium; defense response to Gram-negative bacteria
Parent terms: is a defense response to bacterium
